metal ion transport
Schizosaccharomyces pombe, Gene Ontology annotations

The directed movement of metal ions, any metal ion with an electric charge, into, out of or within a cell, or between cells, by means of some agent such as a transporter or pore.

Identifier: GO:0030001
Parent terms: is a monoatomic cation transport
Child terms with annotated genes: transition metal ion transport (33); potassium ion transport (9); sodium ion transport (4); calcium ion transport (16); magnesium ion transport (5)
Aspect: biological process
Evidence codes: IEA electronic annotation

Genes annotated directly: involved in, IEA (7):
zip2, zrt1, SPOM_SPBC27B12.12C, zip3, mnr2, bsd1, pdt1

Further genes annotated to more specific terms (56):
kha1 SPOM_SPAC977.14C pmr1 SPOM_SPAC24H6.13 nhe1 ctr6 mme1 str2 bxi1 pkd2 zhf1 sod22 hmt1 rsn1 fio1 gdt1 trk2 cta3 ccc2 mrs2 vhc1 mrs3 vcx1 abc3 ctr5
trp1322 frp2 ctr4 cis4 SPOM_SPAC4G8.08 sst1 gdt2 msy1 trk1 frp1 str3 osr2 fet4 yam8 mmt1 cch1 meu29 SPOM_SPAC23H3.12C shu1 nic1 pcl1 zrg17 mam301 SPOM_SPAC15A10.06 pmc1
msy2 str1 mfc1 fip1 SPOM_SPBC1703.13C atm1
